Organism: Homo sapiens
Source: miEAA, GO Annotations indirect mature

microRNAs (54):
- hsa-miR-1247-3p
- hsa-miR-125b-5p
- hsa-miR-1277-5p
- hsa-miR-1283
- hsa-miR-187-5p
- hsa-miR-192-5p
- hsa-miR-215-5p
- hsa-miR-216b-3p
- hsa-miR-221-3p
- hsa-miR-222-3p
- hsa-miR-25-5p
- hsa-miR-28-3p
- hsa-miR-3156-3p
- hsa-miR-3189-5p
- hsa-miR-329-3p
- hsa-miR-362-3p
- hsa-miR-374b-3p
- hsa-miR-377-3p
- hsa-miR-377-5p
- hsa-miR-3912-3p
- hsa-miR-3941
- hsa-miR-4263
- hsa-miR-4301
- hsa-miR-4323
- hsa-miR-4511
- hsa-miR-455-3p
- hsa-miR-4643
- hsa-miR-4653-3p
- hsa-miR-466
- hsa-miR-4668-3p
- hsa-miR-4672
- hsa-miR-4690-3p
- hsa-miR-4773
- hsa-miR-4789-3p
- hsa-miR-5089-3p
- hsa-miR-548b-3p
- hsa-miR-548c-3p
- hsa-miR-548v
- hsa-miR-5682
- hsa-miR-5685
- hsa-miR-5689
- hsa-miR-570-3p
- hsa-miR-576-5p
- hsa-miR-585-5p
- hsa-miR-603
- hsa-miR-605-5p
- hsa-miR-6086
- hsa-miR-6516-5p
- hsa-miR-658
- hsa-miR-708-3p
- hsa-miR-7844-5p
- hsa-miR-8485
- hsa-miR-889-3p
- hsa-miR-92a-3p

microRNA set: interchromatin granule (GO:0035061)
